vertebral fusion
Mus musculus (genes given as human orthologs), Harmonizome dataset MPO Gene-Phenotype Associations

A developmental defect leading to the union of two adjacent vertebrae. (Human Phenotype Ontology, HP_0002948)

Link: http://www.informatics.jax.org/searches/Phat.cgi?id=MP:0004609
Set type: phenotype
Association: gene-phenotype associations from phenotyping studies of knockout mice
Measurement: association by various assays depending on phenotype

Genes (94):
- NDC1 (NDC1 transmembrane nucleoporin)
- HOXD1 (homeobox D1)
- SIX1 (SIX homeobox 1)
- MBTD1 (mbt domain containing 1)
- ARID4A (AT-rich interaction domain 4A)
- PHC2 (polyhomeotic homolog 2)
- NACC1 (nucleus accumbens associated 1)
- FGF3 (fibroblast growth factor 3)
- RAI1 (retinoic acid induced 1)
- ASXL1 (ASXL transcriptional regulator 1)
- DSCC1 (DNA replication and sister chromatid cohesion 1)
- GNAI3 (G protein subunit alpha i3)
- HOXB3 (homeobox B3)
- MEOX1 (mesenchyme homeobox 1)
- EHD1 (EH domain containing 1)
- LMO4 (LIM domain only 4)
- FLNB (filamin B)
- SEMA3A (semaphorin 3A)
- RPS7 (ribosomal protein S7)
- SULF2 (sulfatase 2)
- FKBP8 (FKBP prolyl isomerase 8)
- KMT2A (lysine methyltransferase 2A)
- HOXD10 (homeobox D10)
- SLX4 (SLX4 structure-specific endonuclease subunit)
- DMRT2 (doublesex and mab-3 related transcription factor 2)
- ARPC2 (actin related protein 2/3 complex subunit 2)
- MYSM1 (Myb like, SWIRM and MPN domains 1)
- MYF5 (myogenic factor 5)
- FGF9 (fibroblast growth factor 9)
- NRARP (NOTCH regulated ankyrin repeat protein)
- RPL24 (ribosomal protein L24)
- BMAL1 (basic helix-loop-helix ARNT like 1)
- ROR2 (ROR family WNT receptor 2)
- CDX1 (caudal type homeobox 1)
- MYCN (MYCN proto-oncogene, bHLH transcription factor)
- UNCX (UNC homeobox)
- HYAL2 (hyaluronidase 2)
- KAT14 (lysine acetyltransferase 14)
- RARG (retinoic acid receptor gamma)
- ACVR1 (activin A receptor type 1)
- HOXD13 (homeobox D13)
- SCMH1 (Scm polycomb group protein homolog 1)
- XBP1 (X-box binding protein 1)
- PSEN1 (presenilin 1)
- PHC1 (polyhomeotic homolog 1)
- PLXND1 (plexin D1)
- DHRS3 (dehydrogenase/reductase 3)
- FGFR2 (fibroblast growth factor receptor 2)
- BMP4 (bone morphogenetic protein 4)
- LRIG1 (leucine rich repeats and immunoglobulin like domains 1)
- RARB (retinoic acid receptor beta)
- ANKRD13A (ankyrin repeat domain 13A)
- HS2ST1 (heparan sulfate 2-O-sulfotransferase 1)
- RARA (retinoic acid receptor alpha)
- LFNG (LFNG O-fucosylpeptide 3-beta-N-acetylglucosaminyltransferase)
- PAX1 (paired box 1)
- PDS5A (PDS5 cohesin associated factor A)
- TSHZ1 (teashirt zinc finger homeobox 1)
- SELENON (selenoprotein N)
- CACNA1S (calcium voltage-gated channel subunit alpha1 S)
- MESP2 (mesoderm posterior bHLH transcription factor 2)
- AXIN1 (axin 1)
- LRP6 (LDL receptor related protein 6)
- EYA1 (EYA transcriptional coactivator and phosphatase 1)
- TBX1 (T-box transcription factor 1)
- DEAF1 (DEAF1 transcription factor)
- KDM4B (lysine demethylase 4B)
- MLLT3 (MLLT3 super elongation complex subunit)
- SHH (sonic hedgehog signaling molecule)
- RPL38 (ribosomal protein L38)
- DNM3OS (DNM3 opposite strand/antisense RNA)
- DLL3 (delta like canonical Notch ligand 3)
- CHUK (component of inhibitor of nuclear factor kappa B kinase complex)
- SMARCAD1 (SNF2 related chromatin remodeling ATPase with DExD box 1)
- GLI3 (GLI family zinc finger 3)
- HES7 (hes family bHLH transcription factor 7)
- TBX6 (T-box transcription factor 6)
- RTF1 (RTF1 homolog, Paf1/RNA polymerase II complex component)
- HOXD3 (homeobox D3)
- PHF20 (PHD finger protein 20)
- CPAP (centrosome assembly and centriole elongation protein)
- RLBP1 (retinaldehyde binding protein 1)
- ZIC2 (Zic family zinc finger 2)
- CLU (clusterin)
- BMP7 (bone morphogenetic protein 7)
- BAG3 (BAG cochaperone 3)
- MSGN1 (mesogenin 1)
- NOTO (notochord homeobox)
- PPP5C (protein phosphatase 5 catalytic subunit)
- VANGL2 (VANGL planar cell polarity protein 2)
- TACC3 (transforming acidic coiled-coil containing protein 3)
- HOXD9 (homeobox D9)
- WNT5A (Wnt family member 5A)
- TBXT (T-box transcription factor T)
